# PD233781

Organism: Homo sapiens
Source: Probes & Drugs

Targets (4):
- MEN1 (menin 1): biochemical pActivity 4.7
- KMT2A (lysine methyltransferase 2A): biochemical pActivity 4.7
- SMN1 (survival of motor neuron 1, telomeric): biochemical pActivity 7.15
- ALDH1A1 (aldehyde dehydrogenase 1 family member A1): biochemical pActivity 4.55
